Organism: Mus musculus
Source: Gene Ontology annotations
Aspect: biological process
Evidence codes: IBA biological aspect of ancestor; IEA electronic annotation; IEP expression pattern; ISO sequence orthology

Genes annotated directly (6):
- Stat1 (signal transducer and activator of transcription 1): involved in, ISO
- Il6st (interleukin 6 signal transducer): involved in, IEA; ISO
- Oasl2 (2'-5' oligoadenylate synthetase-like 2): involved in, IEP (occurs in keratinocyte) PMID:32270034; IBA; IEA
- Il27ra (interleukin 27 receptor, alpha): involved in, IEA
- Oas2 (2'-5' oligoadenylate synthetase 2): involved in, IEP (occurs in keratinocyte) PMID:32270034; IBA; IEA; ISO
- Oasl1 (2'-5' oligoadenylate synthetase-like 1): involved in, IEP (occurs in keratinocyte) PMID:32270034; IBA; IEA

Genes annotated directly: involved in, IBA (5):
Oas1d, Oas1c, Oas3, Oas1e, Oas1a

GO term: interleukin-27-mediated signaling pathway
The series of molecular signals initiated by interleukin-27 binding to a receptor on the surface of a target cell, and ending with the regulation of a downstream cellular process, e.g. transcription.
Identifier: GO:0070106
Synonyms: IL-27-mediated signaling pathway; IL27RA/IL6ST signaling pathway; interleukin-27-mediated signalling pathway
Parent terms: is a cytokine-mediated signaling pathway
